# Bone marrow_CT2_T regulatory

Organism: Homo sapiens
Source: Harmonizome dataset HuBMAP ASCT+B Annotations
Set type: cell type
Association: gene-cell type associations from curated genetic association studies
Measurement: association by various assays and literature curation

Genes (10):
TIGIT, CCR6, AQP3, TNFRSF25, TNFRSF4, NCOR2, IL7R, TRAT1, FOXP3, LTB

Link: http://purl.obolibrary.org/obo/CL_0000815
